Factor: Bcl6 (B cell leukemia/lymphoma 6)
Organism: Mus musculus
Source: ChIP-Atlas target genes
Method: ChIP-seq peaks within 1 kb of the transcription start site, averaged over public experiments; at most 1,000 genes are listed

Genes ranked by mean peak score (998):
Socs2, Psmc6, Wrnip1, Cish, Snx14, Dctn6, Asmt, Scfd2, Tchp, Dennd1a, Rnasel, Igfals, Htatip2, Ndrg2, Oasl1, Shmt1, Igf2, Eloc, Zfp113, Garin5a, Emc10, Vmn2r4, Prickle1, Cyp4a10, Spry1,
Ttc41, Notch1, Crebzf, Snrpc, Cdkn1a, Ell, Ahcyl1, Hamp, Prlr, Nnt, Ptcd2, Mrps27, Wdr11, Lcat, Dusp28, Trim6, Dcaf1, Amt, A630076J17Rik, Tchhl1, Errfi1, Psmd3, Pafah2, Rpia, Gigyf2,
Rfx5, Hsp90b1, Fbxl19, Mvd, Gbp7, Gcdh, Mims2, Angptl8, Tm9sf2, Usp25, H4c3, Ap1m1, Uckl1, Sspn, H4c11, Dffb, Spin1, Ttpa, Rassf7, Hacl1, Btd, Arln, Samd9l, Bcl6, Mmp19,
Ahsg, Pdk1, Dapk3, Hacd1, Zkscan5, Dhx35, Fabp1, Cyp4a31, Acy1, Gclm, Mylpf, Lin52, Aldh6a1, Tat, Rps29, Tm6sf2, Clec2d, Fcna, Dux, Fndc3a, Crls1, Ing1, Brpf1, Trmt11, Il6ra,
Zfp458, Myh14, Marchf6, Ncoa4, Vwa2, Manea, Pipox, Ptpa, Crat, 1600014C10Rik, Zpr1, Kdm5c, H4c4, Retreg1, Hspe1, Hspd1, Tbc1d10b, Cfb, Lmnb2, Tspan4, Coq10b, Hamp2, Tmem53, Armh1, Pck1,
H3c14, H2ac19, H2ac18, Ankrd24, Nfil3, Mettl13, Top2b, Fabp2, Map3k21, Ptp4a1, Mesd, H4c17, Zbp1, H4c8, Zbtb39, Atp5f1b, Trf, Aldob, H4c18, Abcb8, Serpina3k, Abca8b, H4c12, Vgll4, Dram2,
Cept1, Fgl1, Actb, Gm6812, Celf4, Zkscan6, Lbp, Surf2, Surf1, H3c15, Atad3a, Arap1, Ttc39b, H3c6, Slc38a7, Cyp2c54, Gns, Prdm10, Copg1, Rhobtb1, Amfr, Cyp3a25, Fbxo15, Spop, Coa8,
Cab39, Bag5, H1f4, Srbd1, Fezf1, Abhd17b, 1110059E24Rik, Adcy10, Slc6a12, Foxp1, Foxa2, Gcnt2, Clcn4, Dio1, Npc2, Isca2, Ablim1, Apoe, Slc38a4, Trappc11, Rwdd4a, Dgat2, Cplane2, Ptch1, Map2k6,
Samhd1, Spg7, Klhl9, Zfp36, Rdm1, Hgd, Cgnl1, Vps33b, Rrn3, Tmem229a, Timd2, Tent4b, Fyco1, Zfyve9, Tmem87b, Ints4, Cxcl9, H1f2, Adamts12, Apoa1, Tubb2a, Cyp2b9, Nudt7, Slc22a4, Rab43,
Pnpla6, Pik3r2, Cyp2j5, Rhpn2, Lpp, H4c9, Albfm1, Vegfc, Rpl41, Abcd4, Itprid1, Itih2, Pex5l, Noc4l, Ddx51, Chic2, Or11m3, Colgalt1, Txn1, Lgals9, S1pr2, Atrnl1, Agrn, Ngdn, Lrpprc,
Srpk2, Tex14, Adgrf1, A1bg, Klhl22, Zfand6, Por, Mup3, Eef2, Ifi44l, Ccm2, Ypel2, Fcer2a, Stard10, Bcl2l13, Prkdc, Mcm4, Pink1, C1rl, Arhgap28, Bst2, Apon, Fdft1, Alb, Fbxo42,
Ubc, Tmem134, Aip, Stt3b, Csnk1d, Slc22a26, Sult2a8, Tssc4, Atf1, Sfi1, Steap3, Etv6, Mthfr, Clcn6, Commd1, Zrsr2-ps1, Cacnb4, Polr3gl, Slc22a8, Agpat1, Cpn1, Gdf2, Dlgap3, Klhl33, Or6c38,
Osbpl1a, H4f16, Gabrb2, Tex22, Ahsa2, Rcan3, Lair1, H4c1, Lsr, Fam187b, Mas1, Xrcc1, Nr0b2, Ipo11, Raly, H3c11, Cyp3a13, Abcb11, Or8u10, Smg7, Polg2, Flacc1, Arl9, Apob, Hnrnpd,
Serpina1c, Cps1, Akr1c19, Supt20, Paip1, Ing4, Ndnf, Stxbp5, Spg21, Apoa5, Pdk4, Dcaf6, Dlat, Tex12, Sun1, Prodh, Pla2g6, Slco2b1, Nbr1, Brca1, Pla2g4a, Rasgrf1, Zc3h14, Relt, Gng7,
Or2t45, Leap2, H3c7, Gale, Ccr6, Wnt5b, Prkag1, Stam, Hbs1l, Tgm1, Klhdc7a, Rims3, Cyp2j8, Zbed4, Gstm7, Rundc3a, Fdxr, Tmem266, Tmem267, Plekhg1, Ints9, Hmbox1, H3c2, H3c10, Zbtb22,
Vcp, Ung, Apof, Zfp317, Atr, Mettl24, 1700065D16Rik, Slx1b, Id3, Cyp17a1, Bola2, Slpi, Il18bp, Tshz2, Nfatc2ip, Ifnar2, Relch, Pign, Cbs, Uggt1, Enpep, Camta1, Arsg, Ptpn12, Grk6,
Ctnna1, Sdhaf4, Atp6v0b, Fam169b, Zcwpw2, Mtss2, Azi2, Xab2, Pet100, Lyzl4, Idh1, Acot3, Usp6nl, Pcyt1a, Lypd2, Tars1, Rxrg, Rab15, Porcn, Slc35e2, Rad1, Brix1, Acsm1, Sp110, Srgap2,
Fam72a, Zfp719, Sord, Zfp142, Or4a47, Bcs1l, H6pd, Toporsl, Slc16a5, Rap1gap, Ampd1, Wdfy2, Ubxn6, Or10al7, Ilf3, Hdgfl2, Ltb4r1, Necab2, Uqcrb, Ramacl, Tpt1, Prcd, Tcn2, Pabpn1, Eef2kmt,
Gm13290, Gm13289, Gm13285, Amdhd2, Snx3, Lamp1, Bbs2, Rhod, H4c2, Eapp, Raet1e, Raet1c, Raet1b, Iqcf4, H3c3, Plekhb1, Dnajc11, Gpx1, Trmt13, Sdc4, Hpgds, Qrfpr, Filip1, Cmklr1, Aco1,
Wnt10a, Commd8, Shb, Pde8a, Atxn1, Ankrd66, Zmynd8, Timm8b, Sdhd, Rassf1, Rarg, Cabcoco1, Acadm, Or1x2, Rc3h1, Pus10, Adora3, Ddit3, AW146154, Ttll9, Fn1, Smarca5, Kif2b, Hyal2, Csf2rb2,
Vps13a, Lztr1, Cers3, Arhgef15, Bhmt, Prkra, H2bc12, H2ac12, Gm13288, Tti2, Tmem250, Rbm25, Pfkm, Mat1a, Ripk2, Pmvk, Hcn3, Cers2, Hspb1, H2bc4, H2ac6, Osm, Apoa2, Hpgd, C3,
Gid4, Dglucy, Rnase4, Ang, Atp5f1d, Zfp180, Slc23a1, Adnp, Ascc1, Anapc16, Selenop, Acnat2, Apoc2l, Apoc4, Slc25a45, Rab17, H3c4, Tsnaxip1, Ranbp10, Irgm2, Usp15, Nostrin, Ly6g2, L3hypdh, Jkamp,
Jarid2, Crem, Acin1, 1700123O20Rik, Smok2b, Srpra, Slc25a25, Gpcpd1, Foxred1, Wipi2, Pfn1, Mzf1, Slc33a2, Lrp2bp, Fam50b, Entpd5, Dixdc1, Rpl22, Tmem144, Inf2, Avpi1, Sec16b, Gm13275, Chd8, Dnaaf4,
Phf10, Nr1h4, Nr1d2, Grin2b, Akr1b7, Ccl5, Atp1b4, Urod, Spata19, Selenbp2, Hectd3, Uqcc2, Nus1, Krt33b, Cmtm8, Ahcy, Cfap77, Ftl1, Cilk1, Serpina3m, Gne, H4c6, Snx29, H3c13, H2bc18,
Slc25a47, Mlip, Agt, Nol9, Mynn, Smap2, Cyp2d40, Thrsp, Pigf, Klf7, Gna12, Cyp2b13, Cript, Rsrc2, Kntc1, Fgd4, Pnpla3, Rapgef2, Armh3, Ndufb6, Kng2, Skic8, G0s2, Uroc1, Tex13a,
Fxyd1, Csrp3, Edn1, Tet3, Ptdss2, Fam53c, Enox2, Sp140l2, Tmod3, Mks1, Skic3, Smurf2, Cdo1, Arsk, Ido1, Uchl4, Myf6, Bmp7, Nlrc4, H3f3b, Zdhhc20, Edc3, Ciao2b, Cacng3, Ntmt1,
Nfe2l1, Napepld, Mettl25, Ccdc59, Zfp790, Stub1, Prickle3, Frat1, Plk2, H3c8, Cdcp1, Ldlrad3, Id2, Zfp292, Prss8, Mapk14, Repin1, Pex19, Marcksl1, Zfp809, Pnpo, H2bc21, H2ac21, H2ac20, Gtf2e2,
Usp46, Pgpep1, Wdr5b, Spag9, Gimap3, Duxbl1, Slc7a2, Rnf125, Psap, Higd1b, Mindy4, Socs3, Gm13279, Gm13278, Siglecg, Dnah6, Ticrr, Slc38a3, Prss12, Or5p62, Gm12250, Mib1, Garin4, Cyp2d11, Zcchc3,
Wdr76, Mfap1a, Kcne1, Gm13276, Fbxo38, 6820408C15Rik, Serinc1, Ankrd13a, Nrxn3, Mex3d, Irf2bp2, Gpt, Nudc, Papss1, Lrp5, Oga, Mup2, Mup11, Lrrc74b, Baz1b, Txndc8, Mat2b, Dynlt2a2, Dynlt2a3, Ermardl2,
Rnf26, Pinx1, Gtf2i, Dnajb4, Acadl, Polr3a, Oit3, Lipc, Thoc1, Minar1, L3mbtl3, Gm13287, Fam53b, Zyx, Rimbp2, Ppp1r3c, Msra, 1700019A02Rik, Spdye4b, Rbak, Rassf8, Myo5a, Gm38423, Gm11237, Gm11236,
Dbp, Brd10, Xpc, Serpind1, Lsm3, Eif4a1, Nxpe5, Aptx, Acsl1, H1f3, G6pc1, Polr1g, Urad, Slc35c1, Sash1, Gm13272, Svopl, Fbxw8, Rpl32, Irf2bp1, Fmo2, Pkn2, Nudt8, Etfa, Tie1,
Mup12, H2bc7, H2ac7, Fcho2, Rffl, Slc5a4b, Slc37a1, Mup7, Gtpbp10, Gimap6, Hadh, Clec2i, Bkgd, Hccs, Gm15246, Dctpp1, Smlr1, Ak5, Zscan21, Raet1d, Naa60, Fkbp5, Arid4a, Prcc, H2bc13,
H2ac13, Rad51d, Optc, Npm2, Hsd17b2, Prr12, Gpr156, Garem1, Ces1c, Tcfl5, Pla2g12a, Cd84, Abhd11, Zfp598, Wfdc9, Mrps24, Gramd2a, Bpifb3, Spata31g1, Tom1l2, Drc3, Arhgap9, Arid5a, Met, Slc22a1,
Serpini1, Rcan1, Pdcd10, Mup16, Phf24, Pcsk6, Hhipl2, Fbxo5, Cfap298, Nav2, Kyat3, Gtf2h3, Eif2b1, Armc1, Or8j3c, Mitf, Fhl1, Fggy, Ambp, Ttll6, Rbm11, F13b, Pbld2, Kptn, Hnrnph3,
H2bc24, H2bc23, H2ac24, H2ac23, Fasl, Zfp706, Sucla2, Ing3, Abracl, Tob1, Rab27a, Mup17, Mis18bp1, Flcn, Cwc22, Coq10a, Mpp7, Hinfp, Herpud1, Zfp981, Zc3h10, Polm, Nup153, Lsm4, Cyp2j13,
Zfp36l1, Twf2, Top2a, Fcgrt, Zscan12, Hsd11b1, Efna3, Sorbs3, Mup21, H2bc8, H2ac8, Gabarapl2, Prdm15, H3c1, Gramd2b, Ceacam18, Cbx1, Aqp4, Sec61a2, Nhlrc3, Siglec15, Hmgn5, Ifnz, Casp8ap2, Acot12,
Zfp456, Rnf187, Plbd2, Pip5k1c, Kcnj6, Cebpa, Serpinb8, Pgap1, Ndst1, Klre1, Gpr39, Gm13277, Dip2b, Utp23, Ssu2, Sox9, Tmem25, Srsf9, Spp2, Idh3a, Dph6, Chka, Ubb, Naaa, Il2rb,
H2bc11, H2ac11, Snapc5, Prepl, Camkmt, Adcy6, Ninj1, Ifi47, Ankrd11, Cdc50a, Sp7, Slc8a3, Rbm42, Arhgap23, Acsf2, Tlk2, Otof, Slc22a7, Fam171b, Stx8, Erfl, Cfap52, Brd4, A930007A09Rik, Txlnb,
Homer2, Alkbh4, Spty2d1, Psmb2, Bpifb5, Tmem138, Rpusd3, Cyb561a3, Chrm1, Usp22, Smyd2, Or1m1, Csrnp2, Cd300lf, Prx, Mrpl4, Cracr2a, Capn7, Slu7, Mix23, Caprin2, Ankrd12, Zfp623, Rad23a, Pdp2,
Asb2, AW549877, Zfp560, Thsd1, Rp9, Zbtb11, Ppm1b, Or4p23, Mup18, Ghdc, Vps13d, Sec62, Kcne2, Dapk1, Stam2, Mtus1, Gon4l, Dennd1b, Stat2, Ergic2, Zfp383, Tulp2, Spryd3
